Organism: Macaca mulatta
Source: Gene Ontology annotations
Aspect: molecular function
Evidence codes: IBA biological aspect of ancestor; IEA electronic annotation

Genes annotated directly (1):
- AUH: enables, IBA; IEA

GO term: methylglutaconyl-CoA hydratase activity
Catalysis of the reaction: (S)-3-hydroxy-3-methylglutaryl-CoA = trans-3-methylglutaconyl-CoA + H2O.
Identifier: GO:0004490
Parent terms: is a hydro-lyase activity
